# regulation of delayed rectifier potassium channel activity

Organism: Homo sapiens
Source: Harmonizome dataset GO Biological Process Annotations
Set type: biological process
Association: gene-biological process associations from curated gene annotations
Measurement: association by literature curation

Any process that modulates the frequency, rate or extent of delayed rectifier potassium channel activity. (Gene Ontology, GO_1902259)

Genes (9):
KCNRG, NOS1AP, RNF207, NPPA, KCNE2, ANK3, KCNAB1, AKAP6, KCNE1

Link: http://amigo.geneontology.org/amigo/term/GO:1902259
